Gene set: SNU878
Species: Homo sapiens
Database: Harmonizome dataset CCLE Cell Line Gene Mutation Profiles
Description: cell line derived from liver (Cancer Cell Line Encyclopedia)
Set type: cell line
Association: gene-cell line associations by mutation of gene in cell line
Measurement: gene mutation by hybrid capture sequencing

Genes (86):
- ADAM17 (ADAM metallopeptidase domain 17)
- ADAM28 (ADAM metallopeptidase domain 28)
- ADGRG4 (adhesion G protein-coupled receptor G4)
- AKAP12 (A-kinase anchoring protein 12)
- ALPK1 (alpha kinase 1)
- ARHGEF12 (Rho guanine nucleotide exchange factor 12)
- AURKC (aurora kinase C)
- BAP1 (BRCA1 associated deubiquitinase 1)
- BTG1 (BTG anti-proliferation factor 1)
- CACNB2 (calcium voltage-gated channel auxiliary subunit beta 2)
- CCDC170 (coiled-coil domain containing 170)
- CDK11A (cyclin dependent kinase 11A)
- CDK11B (cyclin dependent kinase 11B)
- CEP43 (centrosomal protein 43)
- CHRNA5 (cholinergic receptor nicotinic alpha 5 subunit)
- CLTCL1 (clathrin heavy chain like 1)
- COPS5 (COP9 signalosome subunit 5)
- CTBP2 (C-terminal binding protein 2)
- CUBN (cubilin)
- DAB1 (DAB adaptor protein 1)
- DGKB (diacylglycerol kinase beta)
- DYRK4 (dual specificity tyrosine phosphorylation regulated kinase 4)
- EPHA8 (EPH receptor A8)
- ETV1 (ETS variant transcription factor 1)
- FIP1L1 (factor interacting with PAPOLA and CPSF1)
- FLI1 (Fli-1 proto-oncogene, ETS transcription factor)
- FN1 (fibronectin 1)
- GOLGA5 (golgin A5)
- GRIA3 (glutamate ionotropic receptor AMPA type subunit 3)
- GUCY2C (guanylate cyclase 2C)
- HERC2 (HECT and RLD domain containing E3 ubiquitin protein ligase 2)
- HIF1A (hypoxia inducible factor 1 subunit alpha)
- HNF1A (HNF1 homeobox A)
- IGF1R (insulin like growth factor 1 receptor)
- ITGAV (integrin subunit alpha V)
- ITGB1 (integrin subunit beta 1)
- ITPR2 (inositol 1,4,5-trisphosphate receptor type 2)
- JAG1 (jagged canonical Notch ligand 1)
- KAT6B (lysine acetyltransferase 6B)
- KLK7 (kallikrein related peptidase 7)
- MAML3 (mastermind like transcriptional coactivator 3)
- MAP3K1 (mitogen-activated protein kinase kinase kinase 1)
- MAP3K14 (mitogen-activated protein kinase kinase kinase 14)
- MAP3K5 (mitogen-activated protein kinase kinase kinase 5)
- MAP4K4 (mitogen-activated protein kinase kinase kinase kinase 4)
- MAPK7 (mitogen-activated protein kinase 7)
- MAPKAPK3 (MAPK activated protein kinase 3)
- MAST4 (microtubule associated serine/threonine kinase family member 4)
- MCL1 (MCL1 apoptosis regulator, BCL2 family member)
- MECOM (MDS1 and EVI1 complex locus)
- MYO18B (myosin XVIIIB)
- NCAM1 (neural cell adhesion molecule 1)
- NEK10 (NIMA related kinase 10)
- NFIA (nuclear factor I A)
- NPR1 (natriuretic peptide receptor 1)
- NPRL2 (NPR2 like, GATOR1 complex subunit)
- NR1H2 (nuclear receptor subfamily 1 group H member 2)
- NTRK1 (neurotrophic receptor tyrosine kinase 1)
- OR4E2 (olfactory receptor family 4 subfamily E member 2)
- PAPPA (pappalysin 1)
- PAX3 (paired box 3)
- PCDH15 (protocadherin related 15)
- PDE4DIP (phosphodiesterase 4D interacting protein)
- PDK2 (pyruvate dehydrogenase kinase 2)
- PIK3C2A (phosphatidylinositol-4-phosphate 3-kinase catalytic subunit type 2 alpha)
- PIK3C2G (phosphatidylinositol-4-phosphate 3-kinase catalytic subunit type 2 gamma)
- PRKDC (protein kinase, DNA-activated, catalytic subunit)
- RECQL4 (RecQ like helicase 4)
- RPS6KA5 (ribosomal protein S6 kinase A5)
- SETDB1 (SET domain bifurcated histone lysine methyltransferase 1)
- SKP2 (S-phase kinase associated protein 2)
- SMARCB1 (SWI/SNF related BAF chromatin remodeling complex subunit B1)
- SRPK3 (SRSF protein kinase 3)
- STK31 (serine/threonine kinase 31)
- TAB1 (TGF-beta activated kinase 1 (MAP3K7) binding protein 1)
- TAF1L (TATA-box binding protein associated factor 1 like)
- TFPT (TCF3 fusion partner)
- TP53 (tumor protein p53)
- TRPS1 (transcriptional repressor GATA binding 1)
- TSC2 (TSC complex subunit 2)
- TTN (titin)
- TYK2 (tyrosine kinase 2)
- ULK1 (unc-51 like autophagy activating kinase 1)
- ULK2 (unc-51 like autophagy activating kinase 2)
- VEGFC (vascular endothelial growth factor C)
- ZMYM2 (zinc finger MYM-type containing 2)
